Organism: Homo sapiens
Source: miEAA, miRTarBase mature

microRNAs (1):
hsa-miR-296-3p

microRNA set: CCDC184
